Organism: Homo sapiens
Source: miEAA, GO Annotations indirect mature

microRNAs (1):
- hsa-miR-335-5p

microRNA set: prostaglandin-D synthase activity (GO:0004667)
